Organism: Homo sapiens
Source: Enrichr library BioPlex 2017
Set type: proteins that physically interact with the named protein or belong to its complex
Resource: http://bioplex.hms.harvard.edu/

Genes (24):
- FAM9A (family with sequence similarity 9 member A)
- MAGI3 (membrane associated guanylate kinase, WW and PDZ domain containing 3)
- CRBN (cereblon)
- FHL2 (four and a half LIM domains 2)
- TERF2 (telomeric repeat binding factor 2)
- MB21D2 (Mab-21 domain containing 2)
- HECTD3 (HECT domain E3 ubiquitin protein ligase 3)
- UBE2O (ubiquitin conjugating enzyme E2 O)
- EXOC7 (exocyst complex component 7)
- OBSL1 (obscurin like cytoskeletal adaptor 1)
- ZNF622 (zinc finger protein 622)
- MAD1L1 (mitotic arrest deficient 1 like 1)
- ZBTB1 (zinc finger and BTB domain containing 1)
- KLHL15 (kelch like family member 15)
- HSPA8 (heat shock protein family A (Hsp70) member 8)
- TRIM26 (tripartite motif containing 26)
- FBXO28 (F-box protein 28)
- UTRN (utrophin)
- TSKS (testis specific serine kinase substrate)
- EXOC1 (exocyst complex component 1)
- SNTB2 (syntrophin beta 2)
- ZZEF1 (zinc finger ZZ-type and EF-hand domain containing 1)
- CAV3 (caveolin 3)
- SNAP29 (synaptosome associated protein 29)

Gene set: PTRF
